PMC6821139-pgen.1008401.s005.xlsx-Up-regulated-Human Blastx Name
Homo sapiens, Enrichr library Rummagene signatures

Study: PMC6821139
Set type: gene sets mined from supplementary tables of open-access papers
Resource: https://rummagene.com/

Labelled up (57):
- SYT7 (synaptotagmin 7)
- SOX4 (SRY-box transcription factor 4)
- SLC6A3 (solute carrier family 6 member 3)
- CHST1 (carbohydrate sulfotransferase 1)
- FOXD4L4 (forkhead box D4 like 4)
- RRH (retinal pigment epithelium-derived rhodopsin homolog)
- LHX9 (LIM homeobox 9)
- INSM1 (INSM transcriptional repressor 1)
- CALM2 (calmodulin 2)
- FOXD4L1 (forkhead box D4 like 1)
- FOXD4L6 (forkhead box D4 like 6)
- STAR (steroidogenic acute regulatory protein)
- FOXD4L3 (forkhead box D4 like 3)
- BCL11B (BCL11 transcription factor B)
- SLC7A2 (solute carrier family 7 member 2)
- PI16 (peptidase inhibitor 16)
- PON1 (paraoxonase 1)
- TH (tyrosine hydroxylase)
- EPHA5 (EPH receptor A5)
- RORA (RAR related orphan receptor A)
- GFI1B (growth factor independent 1B transcriptional repressor)
- NPC1 (NPC intracellular cholesterol transporter 1)
- NTRK1 (neurotrophic receptor tyrosine kinase 1)
- RBPMS (RNA binding protein, mRNA processing factor)
- FOXJ3 (forkhead box J3)
- CALB2 (calbindin 2)
- HTR3A (5-hydroxytryptamine receptor 3A)
- FABP5 (fatty acid binding protein 5)
- VSX2 (visual system homeobox 2)
- ZIC3 (Zic family zinc finger 3)
- CTH (cystathionine gamma-lyase)
- BARHL2 (BarH like homeobox 2)
- WNT8B (Wnt family member 8B)
- KLF2 (KLF transcription factor 2)
- OCA2 (OCA2 melanosomal transmembrane protein)
- FOXD4L5 (forkhead box D4 like 5)
- LHX3 (LIM homeobox 3)
- ARID3A (AT-rich interaction domain 3A)
- FOXD4 (forkhead box D4)
- EPHB1 (EPH receptor B1)
- RAX (retina and anterior neural fold homeobox)
- SOX14 (SRY-box transcription factor 14)
- ISL1 (ISL LIM homeobox 1)
- SCNN1B (sodium channel epithelial 1 subunit beta)
- VAX1 (ventral anterior homeobox 1)
- BARHL1 (BarH like homeobox 1)
- FABP5P3 (fatty acid binding protein 5 pseudogene 3)
- HPGDS (hematopoietic prostaglandin D synthase)
- HES1 (hes family bHLH transcription factor 1)
- SIX6 (SIX homeobox 6)
- PAX6 (paired box 6)
- NR2E3 (nuclear receptor subfamily 2 group E member 3)
- OTP (orthopedia homeobox)
- ACTB (actin beta)
- RUNX1 (RUNX family transcription factor 1)
- FZD5 (frizzled class receptor 5)
- ZSCAN22 (zinc finger and SCAN domain containing 22)
